Cell type: Villous stromal cell, Placenta
Species: Homo sapiens
Database: CellMarker 2.0
Papers: Integrative single-cell and cell-free plasma RNA transcriptomics elucidates placental cellular dynamics. Proceedings of the National Academy of Sciences of the United States of America 2017 (PMID 28830992)
Tissue: Placenta
Condition: normal

Marker genes (2):
- Fibromodulin: single-cell sequencing (PMID 28830992)
- ECM1 (extracellular matrix protein 1): single-cell sequencing (PMID 28830992)
